Organism: Homo sapiens
Source: Alliance of Genome Resources disease annotations
Evidence codes: IAGP association of genotype and phenotype; IEA electronic annotation

Associated genes (16):
- AHI1 (Abelson helper integration site 1): implicated via orthology, IEA based on Ahi1 (Mmu)
- B9D1 (B9 domain containing 1): implicated via orthology, IEA based on mksr-1 (Cel)
- CEP290 (centrosomal protein 290): implicated via orthology, IEA based on Cep290 (Mmu)
- CNTRL (centriolin): implicated via orthology, IEA based on Cntrl (Mmu)
- IFT54 (intraflagellar transport 54): implicated via orthology, IEA based on ift54 (Dre)
- IQCB1 (IQ motif containing B1): implicated, IAGP PMID:18076122
- NPHP1 (nephrocystin 1): implicated via orthology, IEA based on nphp-1 (Cel) | implicated, IAGP PMID:17855640
- NPHP3 (nephrocystin 3): implicated, IAGP PMID:17855640
- NPHP4 (nephrocystin 4): implicated, IAGP PMID:17855640 | implicated via orthology, IEA based on nphp-4 (Cel)
- RPGRIP1L (RPGRIP1 like): implicated, IAGP PMID:17558409
- SDCCAG8 (SHH signaling and ciliogenesis regulator SDCCAG8): implicated via orthology, IEA based on Sdccag8 (Mmu)
- SLC41A1 (solute carrier family 41 member 1): implicated, IAGP
- TMEM67 (transmembrane protein 67): implicated, IAGP PMID:29956005
- TTC21A (tetratricopeptide repeat domain 21A): implicated via orthology, IEA based on ift-139 (Cel)
- TTC21B (tetratricopeptide repeat domain 21B): implicated via orthology, IEA based on ift-139 (Cel)
- WWTR1 (WW domain containing transcription regulator 1): implicated via orthology, IEA based on Wwtr1 (Mmu)

Further genes annotated to more specific terms (11):
- ANKS6 (ankyrin repeat and sterile alpha motif domain containing 6)
- CEP164 (centrosomal protein 164)
- CEP83 (centrosomal protein 83)
- DCDC2 (doublecortin domain containing 2)
- GLIS2 (GLIS family zinc finger 2)
- INVS (inversin)
- MAPKBP1 (mitogen-activated protein kinase binding protein 1)
- NEK8 (NIMA related kinase 8)
- WDR19 (WD repeat domain 19)
- XPNPEP3 (X-prolyl aminopeptidase 3)
- ZNF423 (zinc finger protein 423)

Disease: nephronophthisis
A kidney disease that is characterized by a chronic tubulointerstitial nephritis that progress to terminal renal failure during the second decade (juvenile form) or before the age of 5 years (infantile form) resulting from dysfunction of ciliary proteins (ciliopathy).
Identifier: DOID:12712
Synonyms: medullary cystic disease; medullary cystic kidney
Parent terms: is a autosomal recessive disease; is a cystic kidney disease
Child terms with annotated genes: nephronophthisis 1 (1); nephronophthisis 2 (1); nephronophthisis 3 (1); nephronophthisis 4 (1); nephronophthisis 7 (1); nephronophthisis-like nephropathy 1 (1); nephronophthisis 11 (1); nephronophthisis 12 (1); nephronophthisis 9 (1); nephronophthisis 13 (1); nephronophthisis 14 (1); nephronophthisis 15 (1); nephronophthisis 16 (1); nephronophthisis 18 (1); nephronophthisis 19 (1); nephronophthisis 20 (1)
